7-nitroindazole
Homo sapiens, DSigDB

Evidence: text mining of abstracts

Genes named with it (4):
- CSF2RA (colony stimulating factor 2 receptor subunit alpha): PMID 22389692, 19969007, 24643075, 20813160, 23374844, 25046820
- HTR4 (5-hydroxytryptamine receptor 4): PMID 20164327, 21817925, 24709058, 24012613, 24012613, 24012613
- ISYNA1 (inositol-3-phosphate synthase 1): PMID 20726334, 25055560, 21659718, 22145776, 22498002, 23524183
- NOS3 (nitric oxide synthase 3): PMID 20553994, 20113536, 24792392, 22449381, 20633542, 21122797
